# PAIP2

Organism: Homo sapiens
Source: miEAA, NPInter mature

microRNAs (199):
hsa-miR-128-3p, hsa-miR-3140-3p, hsa-miR-515-3p, hsa-miR-148b-3p, hsa-miR-1323, hsa-miR-21-3p, hsa-miR-26a-2-3p, hsa-miR-92a-1-5p, hsa-miR-4302, hsa-miR-943, hsa-miR-194-5p, hsa-miR-200a-3p, hsa-miR-338-3p, hsa-miR-513c-5p, hsa-miR-603, hsa-miR-30a-3p, hsa-miR-548c-3p, hsa-miR-369-3p, hsa-miR-3681-3p, hsa-miR-514b-3p, hsa-miR-199b-3p, hsa-miR-920, hsa-miR-23b-3p, hsa-miR-377-3p, hsa-miR-500b-5p,
hsa-miR-599, hsa-miR-216a-3p, hsa-miR-141-3p, hsa-miR-520f-3p, hsa-miR-548q, hsa-miR-548f-3p, hsa-miR-548b-3p, hsa-miR-4297, hsa-miR-449a, hsa-miR-3152-3p, hsa-miR-548l, hsa-miR-410-3p, hsa-miR-3115, hsa-miR-454-3p, hsa-miR-1286, hsa-miR-561-3p, hsa-miR-573, hsa-miR-7-1-3p, hsa-miR-133b, hsa-miR-373-3p, hsa-miR-3065-3p, hsa-miR-221-3p, hsa-miR-411-3p, hsa-miR-636, hsa-miR-4272,
hsa-miR-3148, hsa-miR-616-3p, hsa-miR-548a-3p, hsa-miR-4300, hsa-miR-1915-3p, hsa-miR-505-3p, hsa-miR-200b-3p, hsa-miR-3200-3p, hsa-miR-30e-3p, hsa-miR-335-3p, hsa-miR-548p, hsa-miR-1243, hsa-miR-106b-3p, hsa-miR-129-2-3p, hsa-miR-499a-3p, hsa-miR-30c-1-3p, hsa-miR-33b-3p, hsa-miR-4307, hsa-miR-342-3p, hsa-miR-618, hsa-miR-608, hsa-miR-532-3p, hsa-miR-576-3p, hsa-miR-135b-5p, hsa-miR-148a-3p,
hsa-miR-548x-3p, hsa-miR-433-3p, hsa-miR-648, hsa-miR-548g-3p, hsa-miR-635, hsa-miR-147a, hsa-miR-429, hsa-miR-183-3p, hsa-miR-151a-3p, hsa-miR-371a-3p, hsa-miR-195-3p, hsa-miR-188-3p, hsa-miR-583, hsa-miR-199a-3p, hsa-miR-380-3p, hsa-miR-448, hsa-miR-548n, hsa-miR-200c-3p, hsa-miR-23a-3p, hsa-miR-595, hsa-miR-548e-3p, hsa-miR-1296-5p, hsa-miR-222-3p, hsa-miR-885-3p, hsa-miR-27a-3p,
hsa-miR-3119, hsa-miR-452-3p, hsa-miR-513a-3p, hsa-miR-450b-3p, hsa-miR-802, hsa-miR-3185, hsa-miR-888-3p, hsa-miR-374a-3p, hsa-miR-153-3p, hsa-miR-590-3p, hsa-miR-449b-3p, hsa-miR-3188, hsa-miR-138-2-3p, hsa-miR-34a-3p, hsa-miR-1246, hsa-miR-1322, hsa-miR-31-5p, hsa-miR-379-3p, hsa-miR-548v, hsa-miR-23c, hsa-miR-513b-5p, hsa-miR-627-5p, hsa-miR-9-3p, hsa-miR-30d-3p, hsa-miR-503-3p,
hsa-miR-16-2-3p, hsa-miR-548s, hsa-miR-4276, hsa-miR-548d-3p, hsa-miR-4280, hsa-miR-144-3p, hsa-miR-302a-3p, hsa-miR-96-3p, hsa-miR-875-3p, hsa-miR-339-3p, hsa-miR-302d-3p, hsa-miR-181a-2-3p, hsa-miR-2276-3p, hsa-miR-26a-1-3p, hsa-miR-944, hsa-miR-187-3p, hsa-miR-655-3p, hsa-miR-219a-5p, hsa-miR-671-3p, hsa-miR-193a-3p, hsa-miR-519e-3p, hsa-miR-1305, hsa-miR-936, hsa-miR-582-3p, hsa-miR-152-3p,
hsa-miR-1226-3p, hsa-miR-106a-3p, hsa-miR-192-3p, hsa-miR-626, hsa-miR-545-3p, hsa-miR-205-3p, hsa-miR-891b, hsa-miR-30b-3p, hsa-miR-607, hsa-miR-1271-5p, hsa-miR-218-1-3p, hsa-miR-296-3p, hsa-miR-32-3p, hsa-miR-374b-3p, hsa-miR-186-3p, hsa-miR-4782-5p, hsa-miR-34b-3p, hsa-miR-133a-3p, hsa-miR-34c-3p, hsa-miR-103a-2-5p, hsa-miR-586, hsa-miR-646, hsa-miR-1250-5p, hsa-miR-3145-3p, hsa-miR-1264,
hsa-miR-548o-3p, hsa-miR-3190-5p, hsa-miR-27b-3p, hsa-miR-4275, hsa-miR-412-3p, hsa-miR-7-2-3p, hsa-miR-1287-5p, hsa-miR-548u, hsa-miR-3128, hsa-miR-33a-3p, hsa-miR-362-3p, hsa-miR-16-1-3p, hsa-miR-409-3p, hsa-miR-644a, hsa-miR-182-3p, hsa-miR-495-3p, hsa-miR-542-3p, hsa-miR-924, hsa-miR-581, hsa-miR-3136-5p, hsa-miR-130a-3p, hsa-miR-502-3p, hsa-miR-1301-3p, hsa-miR-4263
